Set: iii
Species: Homo sapiens
Database: Harmonizome dataset Phosphosite Textmining Biological Term Annotations
Set type: biological term
Association: protein-biological term associations by occurrence of biological term in abstracts of publications describing phosphosite on protein
Measurement: association by text-mining

Genes (149):
- ITGB4 (integrin subunit beta 4)
- KCNK2 (potassium two pore domain channel subfamily K member 2)
- SRC (SRC proto-oncogene, non-receptor tyrosine kinase)
- CALM1 (calmodulin 1)
- AQP2 (aquaporin 2)
- KRT18 (keratin 18)
- CPLX1 (complexin 1)
- SCNN1G (sodium channel epithelial 1 subunit gamma)
- PTK2 (protein tyrosine kinase 2)
- SHC1 (SHC adaptor protein 1)
- YWHAB (tyrosine 3-monooxygenase/tryptophan 5-monooxygenase activation protein beta)
- CFTR (CF transmembrane conductance regulator)
- APP (amyloid beta precursor protein)
- PRH2 (proline rich protein HaeIII subfamily 2)
- ITPR3 (inositol 1,4,5-trisphosphate receptor type 3)
- CDKN1B (cyclin dependent kinase inhibitor 1B)
- RB1 (RB transcriptional corepressor 1)
- CCNE1 (cyclin E1)
- SYN3 (synapsin III)
- PLN (phospholamban)
- AMPH (amphiphysin)
- CSF1R (colony stimulating factor 1 receptor)
- CAPN2 (calpain 2)
- AURKB (aurora kinase B)
- PPP1R12A (protein phosphatase 1 regulatory subunit 12A)
- POLR2F (RNA polymerase II, I and III subunit F)
- MTOR (mechanistic target of rapamycin kinase)
- EPOR (erythropoietin receptor)
- PDHA2 (pyruvate dehydrogenase E1 subunit alpha 2)
- GNAQ (G protein subunit alpha q)
- ESPL1 (extra spindle pole bodies like 1, separase)
- DNM3 (dynamin 3)
- PPP1R14A (protein phosphatase 1 regulatory inhibitor subunit 14A)
- ADCY3 (adenylate cyclase 3)
- LMNA (lamin A/C)
- PRKCD (protein kinase C delta)
- JUN (Jun proto-oncogene, AP-1 transcription factor subunit)
- FOXO3 (forkhead box O3)
- RPS6KA5 (ribosomal protein S6 kinase A5)
- MAPK7 (mitogen-activated protein kinase 7)
- PDHA1 (pyruvate dehydrogenase E1 subunit alpha 1)
- KDR (kinase insert domain receptor)
- MUC1 (mucin 1, cell surface associated)
- EEF2 (eukaryotic translation elongation factor 2)
- HSPB1 (heat shock protein family B (small) member 1)
- H3C1 (H3 clustered histone 1)
- MAPK1 (mitogen-activated protein kinase 1)
- NFKBIA (NFKB inhibitor alpha)
- SORL1 (sortilin related receptor 1)
- SYN1 (synapsin I)
- DGKA (diacylglycerol kinase alpha)
- GJA1 (gap junction protein alpha 1)
- EEF1D (eukaryotic translation elongation factor 1 delta)
- PDPK1 (3-phosphoinositide dependent protein kinase 1)
- APOA1 (apolipoprotein A1)
- RAP1GAP2 (RAP1 GTPase activating protein 2)
- NFAT5 (nuclear factor of activated T cells 5)
- MPL (MPL proto-oncogene, thrombopoietin receptor)
- SMAD2 (SMAD family member 2)
- SDC1 (syndecan 1)
- NLRC4 (NLR family CARD domain containing 4)
- SNAP25 (synaptosome associated protein 25)
- MAPK3 (mitogen-activated protein kinase 3)
- GGA1 (golgi associated, gamma adaptin ear containing, ARF binding protein 1)
- GRM2 (glutamate metabotropic receptor 2)
- NPHS1 (NPHS1 adhesion molecule, nephrin)
- PLK1 (polo like kinase 1)
- ELAVL1 (ELAV like RNA binding protein 1)
- MAP2K1 (mitogen-activated protein kinase kinase 1)
- MAP4K1 (mitogen-activated protein kinase kinase kinase kinase 1)
- ATP2B2 (ATPase plasma membrane Ca2+ transporting 2)
- CACNA1B (calcium voltage-gated channel subunit alpha1 B)
- RAF1 (Raf-1 proto-oncogene, serine/threonine kinase)
- DES (desmin)
- VTN (vitronectin)
- ADRB2 (adrenoceptor beta 2)
- CAMK2A (calcium/calmodulin dependent protein kinase II alpha)
- APLP2 (amyloid beta precursor like protein 2)
- RELA (RELA proto-oncogene, NF-kB subunit)
- HNF4A (hepatocyte nuclear factor 4 alpha)
- MLH1 (mutL homolog 1)
- GPR15 (G protein-coupled receptor 15)
- INCENP (inner centromere protein)
- AKT2 (AKT serine/threonine kinase 2)
- VIM (vimentin)
- FXYD1 (FXYD domain containing ion transport regulator 1)
- SYN2 (synapsin II)
- DROSHA (drosha ribonuclease III)
- IFI16 (interferon gamma inducible protein 16)
- PKN1 (protein kinase N1)
- CDKN1A (cyclin dependent kinase inhibitor 1A)
- H3-3B (H3.3 histone B)
- RELB (RELB proto-oncogene, NF-kB subunit)
- INSR (insulin receptor)
- BCL2L11 (BCL2 like 11)
- GSK3A (glycogen synthase kinase 3 alpha)
- PPP2R5B (protein phosphatase 2 regulatory subunit B'beta)
- CTNNB1 (catenin beta 1)
- IL2RB (interleukin 2 receptor subunit beta)
- MAF1 (MAF1 negative regulator of RNA polymerase III)
- ITGB2 (integrin subunit beta 2)
- CACNA1H (calcium voltage-gated channel subunit alpha1 H)
- CACNA1E (calcium voltage-gated channel subunit alpha1 E)
- GRK1 (G protein-coupled receptor kinase 1)
- GMNN (geminin DNA replication inhibitor)
- GDPD5 (glycerophosphodiester phosphodiesterase domain containing 5)
- CSNK2B (casein kinase 2 beta)
- SSB (small RNA binding exonuclease protection factor La)
- PRPH (peripherin)
- STAT3 (signal transducer and activator of transcription 3)
- AKT1 (AKT serine/threonine kinase 1)
- MAPT (microtubule associated protein tau)
- PRH1 (proline rich protein HaeIII subfamily 1)
- MAPK14 (mitogen-activated protein kinase 14)
- AANAT (aralkylamine N-acetyltransferase)
- TGFBR3 (transforming growth factor beta receptor 3)
- CEBPA (CCAAT enhancer binding protein alpha)
- GRM7 (glutamate metabotropic receptor 7)
- TP53 (tumor protein p53)
- BRF1 (BRF1 general transcription factor IIIB subunit)
- IL6ST (interleukin 6 cytokine family signal transducer)
- MARCKS (myristoylated alanine rich protein kinase C substrate)
- TRPC3 (transient receptor potential cation channel subfamily C member 3)
- ATM (ATM serine/threonine kinase)
- CDK2 (cyclin dependent kinase 2)
- MPIG6B (megakaryocyte and platelet inhibitory receptor G6b)
- TGFBR1 (transforming growth factor beta receptor 1)
- NOS3 (nitric oxide synthase 3)
- PIK3C3 (phosphatidylinositol 3-kinase catalytic subunit type 3)
- RPS6KB1 (ribosomal protein S6 kinase B1)
- ARRB1 (arrestin beta 1)
- ABL1 (ABL proto-oncogene 1, non-receptor tyrosine kinase)
- IRS1 (insulin receptor substrate 1)
- SORT1 (sortilin 1)
- DNM1 (dynamin 1)
- SLC2A4 (solute carrier family 2 member 4)
- GSK3B (glycogen synthase kinase 3 beta)
- HMGN1 (high mobility group nucleosome binding domain 1)
- FGFBP1 (fibroblast growth factor binding protein 1)
- EGFR (epidermal growth factor receptor)
- H2AX (H2A.X variant histone)
- GRIN2B (glutamate ionotropic receptor NMDA type subunit 2B)
- GFAP (glial fibrillary acidic protein)
- GYS1 (glycogen synthase 1)
- SCNN1B (sodium channel epithelial 1 subunit beta)
- CDK1 (cyclin dependent kinase 1)
- ATF4 (activating transcription factor 4)
- CYCS (cytochrome c, somatic)
- MYL9 (myosin light chain 9)
